Organism: Homo sapiens
Source: miEAA, miRWalk GO mature

microRNAs (24):
hsa-miR-192-5p, hsa-miR-181a-5p, hsa-miR-615-3p, hsa-let-7b-5p, hsa-miR-145-5p, hsa-miR-877-3p, hsa-let-7e-5p, hsa-miR-21-5p, hsa-miR-1-3p, hsa-miR-26b-5p, hsa-miR-26a-5p, hsa-miR-101-3p, hsa-miR-149-5p, hsa-miR-760, hsa-miR-155-5p, hsa-miR-375-3p, hsa-miR-335-5p, hsa-miR-7-5p, hsa-miR-199a-5p, hsa-miR-98-5p, hsa-miR-125b-5p, hsa-miR-18a-5p, hsa-miR-34a-5p, hsa-miR-128-3p

microRNA set: GO0019933 camp mediated signaling
